Relations of Homo sapiens PRR30 in MSigDB transcription factor motif sets, through Pathway Commons

PRR30 has its expression controlled by REPIN1; TCF12.